Organism: Homo sapiens
Source: MSigDB 2026.2.Hs, GO biological process

Members (46):
ADNP, AGRN, ARMCX5-GPRASP2, BDNF, CDKL5, CLSTN1, CLSTN2, CLSTN3, CUX2, DLG4, DLG5, EEF2K, EFNA5, EPHB1, EPHB2, EPHB3, GHRL, GPRASP3, GRID2, IL1RAP, IL1RAPL1, IQSEC2, LRRC4B, LRRC4C, NLGN1,
NLGN2, NLGN3, NRXN1, OXT, PRKCA, PTPRD, SEMA4A, SEMA4D, SLITRK1, SLITRK2, SLITRK3, SLITRK4, SLITRK5, SLITRK6, SRPX2, ST8SIA2, STAU2, SYNDIG1, THBS2, VSTM5, WNT7A

Gene list: GOBP_POSITIVE_REGULATION_OF_SYNAPSE_ASSEMBLY
positive regulation of synapse assembly
Exact source: GO:0051965
